Organism: Homo sapiens
Source: DISEASES (Jensen lab), knowledge channel; confidence from 1 to 5

Genes annotated directly (2):
- HTR2A (5-hydroxytryptamine receptor 2A): confidence 5, MedlinePlus
- SLC6A4 (solute carrier family 6 member 4): confidence 5, MedlinePlus

Term: obsessive-compulsive disorder
An anxiety disorder that involves unwanted and repeated thoughts, feelings, ideas, sensations (obsessions), or behaviors that make them feel driven to do something (compulsions).
Identifier: DOID:10933
Synonyms: anancastic neurosis; anankastic personality; obsessive-compulsive disorders; obsessive-compulsive neuroses; obsessive-compulsive neurosis; OCD
Parent terms: is a anxiety disorder
